TP63 (tumor protein p63)
Homo sapiens, TFLink, small-scale evidence

Targets (22):
- TCF4 (transcription factor 4): chromatin immunoprecipitation assay, inferred by curator [GTRD, ReMap, TRRUST]; PMID 29126285, 29087512, 22232078, 27924024
- BHLHE40 (basic helix-loop-helix family member e40): chromatin immunoprecipitation assay, inferred by curator [GTRD, ReMap, TRRUST]; PMID 29087512, 21317427, 29126285, 27924024
- SSRP1 (structure specific recognition protein 1): chromatin immunoprecipitation assay, inferred by curator [GTRD, TRED]; PMID 27924024, 17202159
- S100A2 (S100 calcium binding protein A2): chromatin immunoprecipitation assay, inferred by curator [GTRD, ReMap, TRED]; PMID 29126285, 27924024, 17202159
- CDKN1A (cyclin dependent kinase inhibitor 1A): chromatin immunoprecipitation assay, inferred by curator [GTRD, HTRI, IntAct_via_DoRothEA, ReMap, TRED, TRRUST]; PMID 17404570, 29126285, 24234451, 19345189, 16007146, 27924024 and 3 more
- HNRNPAB (heterogeneous nuclear ribonucleoprotein A/B): chromatin immunoprecipitation assay, inferred by curator [GTRD, ReMap, TRED]; PMID 29126285, 27924024, 17202159
- ZNF750 (zinc finger protein 750): chromatin immunoprecipitation assay, inferred by curator [GTRD, ReMap, TRRUST]; PMID 29087512, 29126285, 27924024, 22922031
- BRCA1 (BRCA1 DNA repair associated): chromatin immunoprecipitation assay, inferred by curator [GTRD, ReMap, TRRUST]; PMID 24556685, 29087512, 29126285, 27924024
- DELEC1 (deleted in esophageal cancer 1): chromatin immunoprecipitation assay, inferred by curator [GTRD, TRRUST]; PMID 21317427, 29087512, 27924024
- BAX (BCL2 associated X, apoptosis regulator): chromatin immunoprecipitation assay, inferred by curator [GTRD, ReMap, TRRUST]; PMID 16007146, 29087512, 29126285, 27924024
- DDIT4 (DNA damage inducible transcript 4): chromatin immunoprecipitation assay, inferred by curator [GTRD, ReMap, TRED]; PMID 29126285, 27924024, 17202159
- VDR (vitamin D receptor): chromatin immunoprecipitation assay, inferred by curator [GTRD, HTRI, TRRUST]; PMID 16462763, 17716971, 27924024, 29087512, 22900683, 22521434
- FDXR (ferredoxin reductase): chromatin immunoprecipitation assay, inferred by curator [GTRD, ReMap, TRRUST]; PMID 27924024, 29087512, 29126285, 12370809
- SERPINB5 (serpin family B member 5): chromatin immunoprecipitation assay, inferred by curator [GTRD, ReMap, TRED]; PMID 29126285, 27924024, 17202159
- KLF4 (KLF transcription factor 4): chromatin immunoprecipitation assay, inferred by curator [GTRD, HTRI, TRRUST]; PMID 22900683, 29087512, 27924024, 20972454
- PPARA (peroxisome proliferator activated receptor alpha): chromatin immunoprecipitation assay, inferred by curator [GTRD, HTRI, ReMap, TRRUST]; PMID 29126285, 27924024, 29087512, 22900683, 19458633
- TCF7L2 (transcription factor 7 like 2): chromatin immunoprecipitation assay, inferred by curator [GTRD, TRRUST]; PMID 29087512, 22232078, 27924024
- DDB2 (damage specific DNA binding protein 2): chromatin immunoprecipitation assay, inferred by curator [GTRD, TRRUST]; PMID 17984111, 29087512, 27924024
- ID2 (inhibitor of DNA binding 2): chromatin immunoprecipitation assay, inferred by curator [GTRD, ReMap, TRRUST]; PMID 29087512, 29126285, 27924024, 21478550
- SMARCD3 (SWI/SNF related BAF chromatin remodeling complex subunit D3): chromatin immunoprecipitation assay, inferred by curator [GTRD, ReMap, TRRUST]; PMID 15988020, 29087512, 29126285, 27924024
- XPC (XPC complex subunit, DNA damage recognition and repair factor): chromatin immunoprecipitation assay, inferred by curator [GTRD, TRRUST]; PMID 17984111, 29087512, 27924024
- EVPL (envoplakin): chromatin immunoprecipitation assay, inferred by curator [GTRD, ReMap, TRRUST]; PMID 15988020, 29087512, 29126285, 27924024
